DNA-binding transcription repressor activity (GO:0001217)
Homo sapiens, miEAA, GO Annotations indirect mature

microRNAs (353):
hsa-let-7a-3p hsa-let-7b-3p hsa-let-7b-5p hsa-let-7c-3p hsa-let-7f-1-3p hsa-let-7f-2-3p hsa-miR-1-3p hsa-miR-103a-3p hsa-miR-106b-5p hsa-miR-10a-5p hsa-miR-1185-1-3p hsa-miR-1185-2-3p hsa-miR-1208 hsa-miR-1226-3p hsa-miR-1233-5p hsa-miR-1238-5p hsa-miR-1247-3p hsa-miR-1249-5p hsa-miR-1250-3p hsa-miR-1258 hsa-miR-125a-3p hsa-miR-125a-5p hsa-miR-125b-5p hsa-miR-1269a hsa-miR-1273h-5p
hsa-miR-1277-5p hsa-miR-1279 hsa-miR-128-3p hsa-miR-1281 hsa-miR-129-5p hsa-miR-1297 hsa-miR-1299 hsa-miR-1304-3p hsa-miR-130a-3p hsa-miR-130b-3p hsa-miR-132-3p hsa-miR-1321 hsa-miR-1323 hsa-miR-138-1-3p hsa-miR-138-5p hsa-miR-139-3p hsa-miR-142-5p hsa-miR-143-3p hsa-miR-145-3p hsa-miR-145-5p hsa-miR-1468-3p hsa-miR-149-3p hsa-miR-155-5p hsa-miR-15a-5p hsa-miR-15b-5p
hsa-miR-16-5p hsa-miR-17-5p hsa-miR-183-5p hsa-miR-186-5p hsa-miR-18a-3p hsa-miR-18a-5p hsa-miR-1909-5p hsa-miR-190a-3p hsa-miR-1910-3p hsa-miR-192-5p hsa-miR-193a-3p hsa-miR-193b-3p hsa-miR-194-3p hsa-miR-195-5p hsa-miR-196a-5p hsa-miR-196b-5p hsa-miR-1972 hsa-miR-1976 hsa-miR-199a-5p hsa-miR-19a-3p hsa-miR-19b-3p hsa-miR-200a-3p hsa-miR-202-3p hsa-miR-204-3p hsa-miR-205-5p
hsa-miR-208a-3p hsa-miR-2113 hsa-miR-2115-5p hsa-miR-215-5p hsa-miR-218-5p hsa-miR-219a-1-3p hsa-miR-219a-2-3p hsa-miR-22-3p hsa-miR-221-3p hsa-miR-223-5p hsa-miR-2276-3p hsa-miR-2276-5p hsa-miR-23a-3p hsa-miR-23b-5p hsa-miR-2467-5p hsa-miR-26a-5p hsa-miR-26b-5p hsa-miR-27a-3p hsa-miR-27b-3p hsa-miR-27b-5p hsa-miR-296-3p hsa-miR-29b-1-5p hsa-miR-300 hsa-miR-301a-3p hsa-miR-301b-3p
hsa-miR-3065-3p hsa-miR-30b-3p hsa-miR-30c-1-3p hsa-miR-30c-2-3p hsa-miR-31-5p hsa-miR-3122 hsa-miR-3133 hsa-miR-3144-3p hsa-miR-3148 hsa-miR-3152-3p hsa-miR-3155a hsa-miR-3155b hsa-miR-3163 hsa-miR-3173-5p hsa-miR-3177-5p hsa-miR-3179 hsa-miR-3180 hsa-miR-3180-3p hsa-miR-3192-5p hsa-miR-3196 hsa-miR-3202 hsa-miR-323a-3p hsa-miR-331-3p hsa-miR-335-5p hsa-miR-338-3p
hsa-miR-338-5p hsa-miR-339-5p hsa-miR-33a-3p hsa-miR-340-5p hsa-miR-34a-5p hsa-miR-34b-3p hsa-miR-34c-5p hsa-miR-3529-3p hsa-miR-3613-3p hsa-miR-3613-5p hsa-miR-3657 hsa-miR-3666 hsa-miR-3679-3p hsa-miR-3689a-3p hsa-miR-3689b-3p hsa-miR-3689c hsa-miR-3714 hsa-miR-374b-3p hsa-miR-374c-5p hsa-miR-376a-2-5p hsa-miR-376a-5p hsa-miR-378a-3p hsa-miR-378b hsa-miR-378c hsa-miR-378d
hsa-miR-378e hsa-miR-378f hsa-miR-378h hsa-miR-378i hsa-miR-381-3p hsa-miR-3913-5p hsa-miR-3924 hsa-miR-3925-3p hsa-miR-3927-3p hsa-miR-3936 hsa-miR-3941 hsa-miR-3942-5p hsa-miR-3960 hsa-miR-3976 hsa-miR-422a hsa-miR-424-5p hsa-miR-4271 hsa-miR-4279 hsa-miR-4281 hsa-miR-4282 hsa-miR-4290 hsa-miR-4294 hsa-miR-4295 hsa-miR-431-5p hsa-miR-4314
hsa-miR-4423-3p hsa-miR-4431 hsa-miR-4465 hsa-miR-4467 hsa-miR-4475 hsa-miR-4476 hsa-miR-4477b hsa-miR-4485-5p hsa-miR-4496 hsa-miR-450a-1-3p hsa-miR-4510 hsa-miR-4522 hsa-miR-4528 hsa-miR-4530 hsa-miR-454-3p hsa-miR-455-3p hsa-miR-4632-3p hsa-miR-4638-3p hsa-miR-4640-3p hsa-miR-4643 hsa-miR-4646-5p hsa-miR-4650-5p hsa-miR-4658 hsa-miR-466 hsa-miR-4666a-3p
hsa-miR-4668-5p hsa-miR-4669 hsa-miR-4671-3p hsa-miR-4672 hsa-miR-4698 hsa-miR-4703-5p hsa-miR-4707-3p hsa-miR-4708-3p hsa-miR-4722-3p hsa-miR-4725-3p hsa-miR-4728-5p hsa-miR-4729 hsa-miR-4739 hsa-miR-4747-5p hsa-miR-4756-5p hsa-miR-4758-5p hsa-miR-4778-5p hsa-miR-4782-5p hsa-miR-4789-3p hsa-miR-4789-5p hsa-miR-4795-3p hsa-miR-484 hsa-miR-491-3p hsa-miR-491-5p hsa-miR-497-5p
hsa-miR-499a-5p hsa-miR-5007-3p hsa-miR-500b-3p hsa-miR-5011-5p hsa-miR-511-3p hsa-miR-511-5p hsa-miR-515-5p hsa-miR-516b-5p hsa-miR-5196-5p hsa-miR-519e-5p hsa-miR-543 hsa-miR-548aj-5p hsa-miR-548at-5p hsa-miR-548aw hsa-miR-548az-5p hsa-miR-548e-5p hsa-miR-548f-5p hsa-miR-548g-5p hsa-miR-548n hsa-miR-548o-3p hsa-miR-548t-5p hsa-miR-548x-5p hsa-miR-5582-3p hsa-miR-5587-3p hsa-miR-5588-3p
hsa-miR-5590-3p hsa-miR-562 hsa-miR-568 hsa-miR-5682 hsa-miR-5689 hsa-miR-569 hsa-miR-5696 hsa-miR-5697 hsa-miR-570-3p hsa-miR-5702 hsa-miR-5706 hsa-miR-571 hsa-miR-574-5p hsa-miR-585-5p hsa-miR-586 hsa-miR-590-5p hsa-miR-605-3p hsa-miR-6090 hsa-miR-6127 hsa-miR-6129 hsa-miR-6130 hsa-miR-6133 hsa-miR-615-3p hsa-miR-615-5p hsa-miR-619-5p
hsa-miR-630 hsa-miR-643 hsa-miR-6504-3p hsa-miR-6506-5p hsa-miR-6507-5p hsa-miR-651-3p hsa-miR-6511a-5p hsa-miR-6513-5p hsa-miR-6516-5p hsa-miR-655-3p hsa-miR-6716-5p hsa-miR-6727-3p hsa-miR-6731-5p hsa-miR-6747-3p hsa-miR-6749-3p hsa-miR-6752-3p hsa-miR-6755-5p hsa-miR-6760-3p hsa-miR-6770-3p hsa-miR-6777-5p hsa-miR-6778-3p hsa-miR-6778-5p hsa-miR-6779-5p hsa-miR-6780a-5p hsa-miR-6780b-5p
hsa-miR-6783-5p hsa-miR-6785-5p hsa-miR-6788-5p hsa-miR-6790-5p hsa-miR-6792-5p hsa-miR-6793-3p hsa-miR-6797-5p hsa-miR-6798-3p hsa-miR-6798-5p hsa-miR-6799-3p hsa-miR-6799-5p hsa-miR-6808-5p hsa-miR-6816-5p hsa-miR-6820-5p hsa-miR-6825-5p hsa-miR-6830-3p hsa-miR-6831-5p hsa-miR-6838-5p hsa-miR-6840-5p hsa-miR-6844 hsa-miR-6845-3p hsa-miR-6867-5p hsa-miR-6870-3p hsa-miR-6871-3p hsa-miR-6876-5p
hsa-miR-6878-5p hsa-miR-6883-5p hsa-miR-6889-5p hsa-miR-6890-3p hsa-miR-6892-5p hsa-miR-6893-5p hsa-miR-7-5p hsa-miR-708-5p hsa-miR-7106-5p hsa-miR-7108-3p hsa-miR-7113-3p hsa-miR-766-3p hsa-miR-769-3p hsa-miR-7856-5p hsa-miR-8066 hsa-miR-8072 hsa-miR-8085 hsa-miR-885-3p hsa-miR-887-5p hsa-miR-892b hsa-miR-9-5p hsa-miR-924 hsa-miR-92b-3p hsa-miR-93-5p hsa-miR-937-5p
hsa-miR-940 hsa-miR-95-5p hsa-miR-98-3p
